Organism: Homo sapiens
Source: miEAA, NPInter precursor

microRNAs (3):
hsa-mir-1260b hsa-mir-222 hsa-mir-99b

microRNA set: MCM3
